mitochondrial electron transport, succinate to ubiquinone
Rattus norvegicus, Gene Ontology annotations

The transfer of electrons from succinate to ubiquinone that occurs during oxidative phosphorylation, mediated by the multisubunit enzyme known as complex II.

Identifier: GO:0006121
Synonyms: mitochondrial electron transport, succinate to coenzyme Q; oxidative phosphorylation, succinate to ubiquinone
Parent terms: is a aerobic electron transport chain; part of mitochondrial ATP synthesis coupled electron transport
Aspect: biological process
Evidence codes: IBA biological aspect of ancestor; IEA electronic annotation; NAS non-traceable author statement

Genes annotated directly (5):
- Sdhc (succinate dehydrogenase complex subunit C): involved in, NAS PMID:30030361; IBA
- Sdhd (succinate dehydrogenase complex subunit D): involved in, NAS PMID:30030361; IBA
- Sdhb (succinate dehydrogenase complex iron sulfur subunit B): involved in, NAS PMID:30030361
- Sdhaf2 (succinate dehydrogenase complex assembly factor 2): involved in, IBA; IEA
- Sdha (succinate dehydrogenase complex flavoprotein subunit A): involved in, NAS PMID:30030361; IBA

Complexes and other annotated entities (1):
- Mitochondrial respiratory chain complex II: involved in, NAS PMID:30030361
